Gene set: CCDC89
Species: Homo sapiens
Database: Enrichr library BioPlex 2017
Set type: proteins that physically interact with the named protein or belong to its complex
Resource: http://bioplex.hms.harvard.edu/

Genes (11):
- CEP44 (centrosomal protein 44)
- FBLN1 (fibulin 1)
- FBXO28 (F-box protein 28)
- KIF14 (kinesin family member 14)
- KIF20B (kinesin family member 20B)
- KIFBP (kinesin family binding protein)
- KNSTRN (kinetochore localized astrin (SPAG5) binding protein)
- RPS27A (ribosomal protein S27a)
- SLMAP (sarcolemma associated protein)
- SPAG5 (sperm associated antigen 5)
- ZMYM6 (zinc finger MYM-type containing 6)
